# COX4I2

Organism: Homo sapiens
Source: Harmonizome dataset Pathway Commons Protein-Protein Interactions
Set type: interacting protein
Association: protein-protein associations from low-throughput or high-throughput protein-protein interaction data
Measurement: association by data aggregation

cytochrome c oxidase subunit IV isoform 2 (lung). Cytochrome c oxidase (COX), the terminal enzyme of the mitochondrial respiratory chain, catalyzes the electron transfer from reduced cytochrome c to oxygen. It is a heteromeric complex consisting of 3 catalytic subunits encoded by mitochondrial genes and multiple structural subunits encoded by nuclear genes. The mitochondrially-encoded subunits function in electron transfer, and the nuclear-encoded subunits may be involved in the regulation and assembly of the complex. This nuclear gene encodes isoform 2 of subunit IV. Isoform 1 of subunit IV is encoded by a different gene, however, the two genes show a similar structural organization. Subunit IV is the largest nuclear encoded subunit which plays a pivotal role in COX regulation. [provided by RefSeq, Jul 2008] (NCBI Entrez Gene Database, 84701)

Genes (2):
- APP (amyloid beta precursor protein)
- CYCS (cytochrome c, somatic)

Link: http://www.ncbi.nlm.nih.gov/gene/84701
